Organism: Homo sapiens
Source: miEAA, miRPathDB Reactome mature

microRNAs (13):
hsa-miR-130a-3p hsa-miR-130b-3p hsa-miR-301a-3p hsa-miR-301b-3p hsa-miR-3666 hsa-miR-4295 hsa-miR-454-3p hsa-miR-488-3p hsa-miR-615-3p hsa-miR-653-5p hsa-miR-6716-5p hsa-miR-6730-5p hsa-miR-93-5p

microRNA set: Translesion synthesis by POLI
